GO term: endoplasmic reticulum signal sequence receptor activity
Species: Caenorhabditis elegans
Database: Gene Ontology annotations
Description: Binding to an endoplasmic reticulum signal peptide, a short stretch of amino acids found in a protein that acts as a signal to localize the protein to the endoplasmic reticulum.
Identifier: GO:0030942
Synonyms: ER signal peptide binding
Parent terms: is a signal sequence receptor activity
Aspect: molecular function
Evidence codes: IBA biological aspect of ancestor; IEA electronic annotation

Genes annotated directly (3):
- F21D5.7 (Signal recognition particle 54 kDa protein): enables, IBA
- F25G6.8 (Signal recognition particle 14 kDa protein): enables, IEA
- srpa-68 (Signal recognition particle subunit SRP68): enables, IEA
